Organism: Danio rerio
Source: Gene Ontology annotations
Aspect: biological process
Evidence codes: IBA biological aspect of ancestor; IEA electronic annotation; IGI genetic interaction; IMP mutant phenotype; NAS non-traceable author statement

Genes annotated directly (20):
- crx (cone-rod homeobox): acts upstream of or within, IMP PMID:20333246
- opn1mw1 (opsin 1 (cone pigments), medium-wave-sensitive, 1): involved in, NAS PMID:10349976; IEA
- gucy2f (guanylate cyclase 2F, retinal): acts upstream of or within, IMP PMID:22378290
- nphp3 (nephronophthisis 3): acts upstream of or within, IMP PMID:22085962
- cryaa (crystallin, alpha A): acts upstream of or within, NAS PMID:11925526
- gpr179 (G protein-coupled receptor 179): acts upstream of or within, IMP PMID:22325362
- arl6 (ARF like GTPase 6): acts upstream of or within, IMP PMID:20333246
- ush2a (Usher syndrome 2A (autosomal recessive, mild)): acts upstream of or within, IMP PMID:35672333
- arr3a (arrestin 3a, retinal (X-arrestin)): acts upstream of or within, IMP PMID:21299656
- slc17a6b (solute carrier family 17 member 6b): acts upstream of or within, IMP PMID:17196531 | involved in, IMP PMID:17196531
- per1b (period circadian clock 1b): acts upstream of or within, IMP PMID:29157002
- eys (EGF-like photoreceptor maintenance factor): acts upstream of or within, IMP PMID:28378834; IMP PMID:34502064
- adgrv1 (adhesion G protein-coupled receptor V1): acts upstream of or within, IMP PMID:37371069 | involved in, IBA
- irx5a (iroquois homeobox 5a): involved in, IGI with irx6a PMID:33891002
- grk7a (G protein-coupled receptor kinase 7a): acts upstream of or within, IMP PMID:21299656
- vit (vitrin): acts upstream of or within, IMP PMID:27033669
- opn1lw1 (opsin 1 (cone pigments), long-wave-sensitive, 1): involved in, NAS PMID:10349978; IEA
- atp5if1a (ATP synthase inhibitory factor subunit 1a): acts upstream of or within, IMP PMID:29867190
- pcdh19 (protocadherin 19): acts upstream of or within, IMP PMID:26598617
- opn1mw4 (opsin 1 (cone pigments), medium-wave-sensitive, 4): involved in, NAS PMID:10349976; IEA

Genes annotated directly: involved in, IEA (24):
- opn4xa (opsin 4xa)
- opn1lw2 (opsin 1 (cone pigments), long-wave-sensitive, 2)
- opn1mw3 (opsin 1 (cone pigments), medium-wave-sensitive, 3)
- opn7b (opsin 7, group member b)
- prph2la (peripherin 2-like a)
- opn7d (opsin 7, group member d)
- opn4a (opsin 4a (melanopsin))
- valopb (vertebrate ancient long opsin b)
- pde6ha (phosphodiesterase 6H, cGMP-specific, cone, gamma, paralog a)
- opn1mw2 (opsin 1 (cone pigments), medium-wave-sensitive, 2)
- rrh (retinal pigment epithelium-derived rhodopsin homolog)
- tmtopsb (teleost multiple tissue opsin b)
- opn4xb (opsin 4xb)
- opn7a (opsin 7, group member a)
- opn4.1 (opsin 4.1)
- impg2b (interphotoreceptor matrix proteoglycan 2b)
- rhol (rhodopsin, like)
- rom1a (retinal outer segment membrane protein 1a)
- rom1b (retinal outer segment membrane protein 1b)
- impg1b (interphotoreceptor matrix proteoglycan 1b)
- rho (rhodopsin)
- impg2a (interphotoreceptor matrix proteoglycan 2a)
- opn1sw2 (opsin 1 (cone pigments), short-wave-sensitive 2)
- impg1a (interphotoreceptor matrix proteoglycan 1a)

Genes annotated directly: involved in, IBA (16):
cabp5a, si:dkey-57a22.15, cabp1a, cabp4, crygn2, cabp2a, crygn1, crybb1l1, crygm2e, cabp2b, gpatch11, crygs1, crygm2d21, crygm2d9, crygm2d1, guca1ab.2

Further genes annotated to more specific terms (9):
- bhlhe22 (basic helix-loop-helix family, member e22)
- gnat2 (G protein subunit alpha transducin 2)
- grm6b (glutamate metabotropic receptor 6b)
- lamc1 (laminin subunit gamma 1)
- panx1b (pannexin 1b)
- pcare1 (photoreceptor cilium actin regulator 1)
- pcdh15b (protocadherin-related 15b)
- si:ch73-167i17.6 (si:ch73-167i17.6)
- sox2 (SRY-box transcription factor 2)

GO term: visual perception
The series of events required for an organism to receive a visual stimulus, convert it to a molecular signal, and recognize and characterize the signal. Visual stimuli are detected in the form of photons and are processed to form an image.
Identifier: GO:0007601
Synonyms: sense of sight; sensory visual perception; vision
Parent terms: is a sensory perception of light stimulus
Child terms with annotated genes: detection of light stimulus involved in visual perception (9)
